GO term: voltage-gated calcium channel complex
Species: Danio rerio
Database: Gene Ontology annotations
Description: A protein complex that forms a transmembrane channel through which calcium ions may pass in response to changes in membrane potential.
Identifier: GO:0005891
Synonyms: voltage gated calcium channel complex; voltage-dependent calcium channel complex; voltage-sensitive calcium channel complex
Parent terms: is a calcium channel complex; is a plasma membrane protein complex
Child terms with annotated genes: L-type voltage-gated calcium channel complex (2)
Aspect: cellular component
Evidence codes: IBA biological aspect of ancestor; IC inferred by curator; IDA direct assay; IEA electronic annotation; ISS sequence or structural similarity

Genes annotated directly (5):
- cacnb1 (calcium voltage-gated channel auxiliary subunit beta 1): part of, IC PMID:16286639; IDA PMID:19008220; IEA
- cacna2d2b (calcium voltage-gated channel auxiliary subunit alpha2delta 2b): part of, IBA
- cachd1 (cache domain containing 1): part of, IBA
- stac3 (SH3 and cysteine rich domain 3): part of, ISS
- cacna2d3a (calcium voltage-gated channel auxiliary subunit alpha2delta 3a): part of, IBA

Genes annotated directly: part of, IEA (19):
cacna1db cacna1eb cacng6b cacna1ea cacna1ib cacna1bb cacna1c cacna1aa cacnb2a cacna1g cacna1ha cacng4b cacna1ia cacna1ba cacna1sa cacnb2b cacna1fa cacng1b cacna1ab

Genes annotated directly: part of, IEA; IBA (5):
cacna1da, cacna1fb, cacna1hb, cacnb3a, cacnb3b
